Organism: Homo sapiens
Source: Harmonizome dataset HuBMAP ASCT+B Augmented with RNA-seq Coexpression
Set type: cell type
Association: gene-cell type associations from curated genetic association studies
Measurement: association by various assays and literature curation

Genes (18):
BIN2, CD2, CD247, CD3E, CD48, CST7, CTSW, DOK2, GNLY, GZMA, GZMB, GZMH, GZMK, NKG7, PRF1, RUNX3, TBX21, TRBC1

Gene set: Kidney_CT1_Natural Killer Cell
